Organism: Homo sapiens
Source: MSigDB 2026.2.Hs, GO biological process

Members (60):
SULT1A3, HTR3D, GNAI1, TGM2, MBD2, FLNA, GNG2, AKT1, HTR7, RGS4, SIN3A, RGS9, PRKCB, HTR2C, SULT1A4, HTR6, PRMT5, DRD3, DRD2, HTR3E, SLC1A1, PRKCA, GNA14, RNLS, GSK3A,
NR4A3, HTR3A, HTR3B, ABL1, ARRB2, PRKN, PTGER1, GNAL, HTR1A, GNA11, RGS8, MIR17, GNB5, DRD5, DTNBP1, GSK3B, SRD5A1, HTR3C, GNAS, HTR2B, ADCY6, VPS35, SLC6A4, CAV2, APLP1,
PRKD1, HTR2A, DRD4, GNB1, DRD1, GNAO1, HTR4, LRRK2, PALM, APP

Gene list: GOBP_RESPONSE_TO_MONOAMINE
response to monoamine
Exact source: GO:0071867
